Organism: Homo sapiens
Source: Probes & Drugs

Targets (7):
- AMPC: biochemical pActivity 5.25
- CA1 (carbonic anhydrase 1): biochemical pActivity 4.22
- CA2 (carbonic anhydrase 2): inhibitor; biochemical pActivity 5.53
- CA4 (carbonic anhydrase 4): biochemical pActivity 5.45
- LEF: biochemical pActivity 6.0
- TP53 (tumor protein p53): biochemical pActivity 7.9
- TSHR (thyroid stimulating hormone receptor): biochemical pActivity 5.3

Compound: GUAIACOL
